Gene class: Elevated expression in Endometrial glandular cells (cell type)
Species: Homo sapiens
Database: Human Protein Atlas

Genes (458):
- ABCA12: (cell type enhanced, 61.3 nCPM)
- ABHD17C: (cell type enhanced, 155.7 nCPM)
- ABTB2: (cell type enhanced, 435.1 nCPM)
- ACSL5: (cell type enhanced, 606.6 nCPM)
- ADAM9: (cell type enhanced, 290.0 nCPM)
- ADAMTS8: (cell type enhanced, 41.4 nCPM)
- ADGRA2: (cell type enhanced, 35.5 nCPM)
- ADGRF1: (cell type enhanced, 143.5 nCPM)
- ADRA2A: (cell type enhanced, 37.9 nCPM)
- ADRA2B: (cell type enhanced, 9.3 nCPM)
- AFDN: (cell type enhanced, 1110.5 nCPM)
- AKAP13: (cell type enhanced, 3019.2 nCPM)
- AKAP8: (cell type enhanced, 255.5 nCPM)
- ALCAM: (cell type enhanced, 1692.7 nCPM)
- ALKAL2: (cell type enhanced, 51.2 nCPM)
- AMIGO2: (cell type enhanced, 86.2 nCPM)
- ANKRD55: (cell type enhanced, 211.0 nCPM)
- APOBEC3B: (cell type enhanced, 2.3 nCPM)
- APOL1 (apolipoprotein L1): (cell type enhanced, 240.0 nCPM)
- APOL2: (cell type enhanced, 74.9 nCPM)
- APOL4: (cell type enhanced, 26.8 nCPM)
- ARHGAP42: (cell type enhanced, 384.1 nCPM)
- ARHGEF4 (Rho guanine nucleotide exchange factor 4): (cell type enhanced, 151.7 nCPM)
- ARID5B: (cell type enhanced, 1191.1 nCPM)
- ARK2N (arkadia (RNF111) N-terminal like PKA signaling regulator 2N): (cell type enhanced, 250.0 nCPM)
- ARL5B: (cell type enhanced, 440.9 nCPM)
- ARSG: (cell type enhanced, 92.5 nCPM)
- ASRGL1: (cell type enhanced, 452.0 nCPM)
- ASTL: (cell type enhanced, 52.5 nCPM)
- ATF3: (cell type enhanced, 1349.7 nCPM)
- ATG13: (cell type enhanced, 186.6 nCPM)
- ATOH8: (cell type enhanced, 41.9 nCPM)
- ATOSA (atos homolog A): (cell type enhanced, 663.4 nCPM)
- ATP11A: (cell type enhanced, 1767.9 nCPM)
- ATP13A3: (cell type enhanced, 981.3 nCPM)
- ATP2C2: (cell type enhanced, 248.4 nCPM)
- ATP6V1C2: (cell type enhanced, 251.1 nCPM)
- ATP6V1H: (cell type enhanced, 619.3 nCPM)
- B4GALNT3: (cell type enhanced, 546.2 nCPM)
- BACE2: (cell type enhanced, 655.1 nCPM)
- BCL10: (cell type enhanced, 197.8 nCPM)
- BCL9L: (cell type enhanced, 87.0 nCPM)
- BNIP3L: (cell type enhanced, 868.3 nCPM)
- BRF2 (BRF2 general transcription factor IIIB subunit): (cell type enhanced, 29.6 nCPM)
- C1orf74: (cell type enhanced, 4.4 nCPM)
- C2CD4A: (group enriched, 193.6 nCPM)
- C2CD4B: (cell type enhanced, 193.6 nCPM)
- C3orf52: (cell type enhanced, 153.0 nCPM)
- C4BPA: (cell type enhanced, 94.7 nCPM)
- C6orf141 (chromosome 6 open reading frame 141): (cell type enhanced, 57.7 nCPM)
- CA8: (cell type enhanced, 175.0 nCPM)
- CABLES1: (cell type enhanced, 1282.4 nCPM)
- CAMK1G: (cell type enhanced, 13.0 nCPM)
- CAPN6: (cell type enhanced, 29.0 nCPM)
- CAPZA2: (cell type enhanced, 770.6 nCPM)
- CCDC195 (coiled-coil domain containing 195): (cell type enhanced, 1.5 nCPM)
- CCL20: (cell type enhanced, 784.1 nCPM)
- CCN1 (cellular communication network factor 1): (cell type enhanced, 639.9 nCPM)
- CCN2: (cell type enhanced, 311.1 nCPM)
- CCNL1: (cell type enhanced, 874.2 nCPM)
- CD200: (cell type enhanced, 103.0 nCPM)
- CDH1: (cell type enhanced, 1175.0 nCPM)
- CDKL4: (cell type enhanced, 72.7 nCPM)
- CDKN2AIP: (cell type enhanced, 301.0 nCPM)
- CDR2L: (cell type enhanced, 30.6 nCPM)
- CDSN: (cell type enhanced, 1.2 nCPM)
- CDYL: (cell type enhanced, 489.8 nCPM)
- CDYL2: (cell type enhanced, 409.3 nCPM)
- CEMIP2: (cell type enhanced, 761.6 nCPM)
- CHD2: (cell type enhanced, 1126.6 nCPM)
- CHRNA10: (cell type enhanced, 5.3 nCPM)
- CHRNA9 (cholinergic receptor nicotinic alpha 9 subunit): (cell type enhanced, 1.3 nCPM)
- CITED4: (cell type enhanced, 194.0 nCPM)
- CKAP4: (cell type enhanced, 227.4 nCPM)
- CLCF1: (cell type enhanced, 76.9 nCPM)
- CLDN10 (claudin 10): (cell type enhanced, 210.0 nCPM)
- CLDN3: (cell type enhanced, 1468.5 nCPM)
- CLDN4: (cell type enhanced, 2506.9 nCPM)
- CNDP2: (cell type enhanced, 328.0 nCPM)
- CNST (consortin, connexin sorting protein): (cell type enhanced, 419.1 nCPM)
- COL1A2: (cell type enhanced, 695.4 nCPM)
- COMP: (cell type enhanced, 61.6 nCPM)
- CP: (cell type enhanced, 522.0 nCPM)
- CPM: (cell type enhanced, 613.0 nCPM)
- CRIM1: (cell type enhanced, 1163.5 nCPM)
- CRYAB: (cell type enhanced, 1087.8 nCPM)
- CRYBB2: (cell type enhanced, 5.5 nCPM)
- CRYBB3 (crystallin beta B3): (cell type enhanced, 2.4 nCPM)
- CSRNP1: (cell type enhanced, 210.8 nCPM)
- CTBP2: (cell type enhanced, 997.7 nCPM)
- CTNNAL1: (cell type enhanced, 358.9 nCPM)
- CXCL10: (cell type enhanced, 19.7 nCPM)
- CXCL14: (cell type enhanced, 2010.8 nCPM)
- CXCL2: (cell type enhanced, 1055.7 nCPM)
- CXCL8: (cell type enhanced, 1898.1 nCPM)
- CYP1A1: (cell type enhanced, 10.3 nCPM)
- CYP26A1 (cytochrome P450 family 26 subfamily A member 1): (cell type enhanced, 26.2 nCPM)
- DAGLB: (cell type enhanced, 71.3 nCPM)
- DCDC2: (cell type enhanced, 606.1 nCPM)
- DDX52: (cell type enhanced, 159.8 nCPM)
- DEFB1: (cell type enhanced, 799.6 nCPM)
- DEGS1: (cell type enhanced, 226.6 nCPM)
- DENND2C (DENN domain containing 2C): (cell type enhanced, 896.4 nCPM)
- DEPDC1B: (cell type enhanced, 74.0 nCPM)
- DLGAP1: (cell type enhanced, 1041.1 nCPM)
- DLX5: (group enriched, 132.7 nCPM)
- DLX6: (cell type enhanced, 21.9 nCPM)
- DOK5: (cell type enhanced, 93.6 nCPM)
- DPP4: (cell type enhanced, 162.5 nCPM)
- DUSP10: (cell type enhanced, 126.3 nCPM)
- DUSP2 (dual specificity phosphatase 2): (cell type enhanced, 357.8 nCPM)
- DUSP4: (cell type enhanced, 146.2 nCPM)
- DUSP5: (cell type enhanced, 330.4 nCPM)
- DYNLT3: (cell type enhanced, 399.2 nCPM)
- EDN1: (cell type enhanced, 279.9 nCPM)
- EGR3 (early growth response 3): (cell type enhanced, 122.5 nCPM)
- EGR4: (cell type enhanced, 21.2 nCPM)
- EHF: (cell type enhanced, 877.5 nCPM)
- ELF3 (E74 like ETS transcription factor 3): (cell type enhanced, 1004.6 nCPM)
- ELK4: (cell type enhanced, 165.9 nCPM)
- ELP3: (cell type enhanced, 164.4 nCPM)
- EN2: (cell type enhanced, 10.3 nCPM)
- ENPP3: (cell type enhanced, 375.7 nCPM)
- ENSG00000249141: (cell type enhanced, 13.3 nCPM)
- ENSG00000249967: (cell type enhanced, 19.6 nCPM)
- ENSG00000256514: (cell type enhanced, 6.3 nCPM)
- ENSG00000260170: (cell type enhanced, 4.4 nCPM)
- ENSG00000267748: (cell type enhanced, 21.7 nCPM)
- ENSG00000273088: (cell type enhanced, 13.2 nCPM)
- ENSG00000282278: (cell type enhanced, 434.0 nCPM)
- ENSG00000283321: (cell type enhanced, 17.0 nCPM)
- ENSG00000285880: (cell type enhanced, 1.9 nCPM)
- ENSG00000286268: (cell type enhanced, 6.1 nCPM)
- ENSG00000288520: (cell type enhanced, 34.5 nCPM)
- ENSG00000288637: (cell type enhanced, 5.0 nCPM)
- ENSG00000288695: (cell type enhanced, 2.7 nCPM)
- ENSG00000289700: (cell type enhanced, 22.9 nCPM)
- ENTPD3: (cell type enhanced, 57.8 nCPM)
- EPHA2: (cell type enhanced, 197.8 nCPM)
- EPS8: (cell type enhanced, 883.7 nCPM)
- ESR1: (cell type enhanced, 463.2 nCPM)
- ETS2: (cell type enhanced, 811.4 nCPM)
- EXPH5: (cell type enhanced, 405.3 nCPM)
- EYA2: (cell type enhanced, 482.8 nCPM)
- F2RL1: (cell type enhanced, 91.2 nCPM)
- FAM110C: (cell type enhanced, 139.5 nCPM)
- FBLN1 (fibulin 1): (cell type enhanced, 398.2 nCPM)
- FGF13: (cell type enhanced, 817.0 nCPM)
- FGF18 (fibroblast growth factor 18): (cell type enhanced, 19.7 nCPM)
- FGFR1: (cell type enhanced, 302.0 nCPM)
- FHIP1A: (cell type enhanced, 1217.4 nCPM)
- FNDC3B: (cell type enhanced, 1961.7 nCPM)
- FNIP2: (cell type enhanced, 424.9 nCPM)
- FOXA2: (cell type enhanced, 35.7 nCPM)
- FOXB1: (cell type enhanced, 5.5 nCPM)
- FREM2: (cell type enhanced, 78.7 nCPM)
- GABRP: (cell type enhanced, 559.4 nCPM)
- GABRQ: (cell type enhanced, 4.7 nCPM)
- GADD45A: (cell type enhanced, 1252.3 nCPM)
- GALP: (cell type enhanced, 1.0 nCPM)
- GALR3: (cell type enhanced, 1.4 nCPM)
- GAREM1: (cell type enhanced, 867.7 nCPM)
- GAST: (group enriched, 171.0 nCPM)
- GBA3 (glucosylceramidase beta 3 (gene/pseudogene)): (cell type enhanced, 71.1 nCPM)
- GCNT3: (cell type enhanced, 163.2 nCPM)
- GDA (guanine deaminase): (group enriched, 1151.2 nCPM)
- GLIS3: (cell type enhanced, 920.2 nCPM)
- GLT6D1: (cell type enhanced, 9.4 nCPM)
- GLYATL3: (cell type enhanced, 1.8 nCPM)
- GMNN: (cell type enhanced, 235.2 nCPM)
- GPR132: (cell type enhanced, 61.1 nCPM)
- GPX3: (cell type enhanced, 1005.3 nCPM)
- GRAMD1C: (cell type enhanced, 267.2 nCPM)
- GRAMD2B: (cell type enhanced, 902.3 nCPM)
- HAP1: (cell type enhanced, 155.3 nCPM)
- HEY1: (cell type enhanced, 36.7 nCPM)
- HGD: (cell type enhanced, 164.2 nCPM)
- HIVEP2: (cell type enhanced, 1348.5 nCPM)
- HMGCR: (cell type enhanced, 197.5 nCPM)
- HOMER2: (cell type enhanced, 249.8 nCPM)
- HOXB6: (cell type enhanced, 3.2 nCPM)
- HOXB7: (cell type enhanced, 76.4 nCPM)
- HRH1: (cell type enhanced, 244.0 nCPM)
- HSD17B2: (cell type enhanced, 242.9 nCPM)
- HTR1D: (cell type enhanced, 1.7 nCPM)
- ICOSLG: (cell type enhanced, 1.8 nCPM)
- ID3 (inhibitor of DNA binding 3): (cell type enhanced, 27.2 nCPM)
- ID4 (inhibitor of DNA binding 4): (cell type enhanced, 403.3 nCPM)
- IDO1: (cell type enhanced, 365.3 nCPM)
- IDO2: (group enriched, 245.6 nCPM)
- IER3: (cell type enhanced, 178.4 nCPM)
- IGF2BP2: (cell type enhanced, 803.4 nCPM)
- IL12RB1: (cell type enhanced, 15.7 nCPM)
- IL17C: (cell type enhanced, 2.2 nCPM)
- IL17REL: (cell type enhanced, 13.6 nCPM)
- IL20RA: (cell type enhanced, 82.5 nCPM)
- IL36R: (cell type enhanced, 92.2 nCPM)
- IL6: (cell type enhanced, 80.2 nCPM)
- IL6R: (cell type enhanced, 213.1 nCPM)
- IL6ST: (cell type enhanced, 1204.2 nCPM)
- IRAK2: (cell type enhanced, 143.2 nCPM)
- IRX3: (cell type enhanced, 142.7 nCPM)
- ISG20: (cell type enhanced, 300.6 nCPM)
- ITGB1: (cell type enhanced, 770.3 nCPM)
- ITGB8: (cell type enhanced, 2649.4 nCPM)
- KCNG3: (cell type enhanced, 139.2 nCPM)
- KCNK1: (cell type enhanced, 465.5 nCPM)
- KCNN1: (cell type enhanced, 7.9 nCPM)
- KIF13B: (cell type enhanced, 1048.8 nCPM)
- KIRREL2 (kirre like nephrin family adhesion molecule 2): (cell type enhanced, 6.3 nCPM)
- KLF5: (cell type enhanced, 1230.0 nCPM)
- KLF6 (KLF transcription factor 6): (cell type enhanced, 2246.3 nCPM)
- KMO: (cell type enhanced, 144.5 nCPM)
- KRT80: (cell type enhanced, 48.0 nCPM)
- KRT86: (cell type enhanced, 67.7 nCPM)
- LAMA5: (cell type enhanced, 103.2 nCPM)
- LAMB3: (cell type enhanced, 263.4 nCPM)
- LGR4: (cell type enhanced, 726.4 nCPM)
- LIF: (cell type enhanced, 136.1 nCPM)
- LIPC: (cell type enhanced, 36.8 nCPM)
- LIPG: (cell type enhanced, 75.9 nCPM)
- LMO7: (cell type enhanced, 761.7 nCPM)
- LNX1: (cell type enhanced, 998.6 nCPM)
- LOC102723971: (cell type enhanced, 1.6 nCPM)
- LOC114841035: (cell type enhanced, 3.6 nCPM)
- LONRF3: (cell type enhanced, 135.5 nCPM)
- LRATD2 (LRAT domain containing 2): (cell type enhanced, 292.5 nCPM)
- LRRC1: (cell type enhanced, 237.1 nCPM)
- LRRC41: (cell type enhanced, 515.9 nCPM)
- LRRC8E: (cell type enhanced, 16.4 nCPM)
- MACC1: (cell type enhanced, 663.8 nCPM)
- MAFF: (cell type enhanced, 819.0 nCPM)
- MAFIP: (cell type enhanced, 3.6 nCPM)
- MAFK (MAF bZIP transcription factor K): (cell type enhanced, 123.8 nCPM)
- MAP2K3: (cell type enhanced, 323.1 nCPM)
- MAP3K8: (cell type enhanced, 486.6 nCPM)
- MAP4K3: (cell type enhanced, 1313.0 nCPM)
- MAPK6: (cell type enhanced, 401.0 nCPM)
- MARK1: (cell type enhanced, 319.1 nCPM)
- MDFIC2: (cell type enhanced, 10.4 nCPM)
- MET: (cell type enhanced, 1017.9 nCPM)
- MGAT5 (alpha-1,6-mannosylglycoprotein 6-beta-N-acetylglucosaminyltransferase): (cell type enhanced, 1424.9 nCPM)
- MGST1: (cell type enhanced, 1213.7 nCPM)
- MIDEAS: (cell type enhanced, 252.1 nCPM)
- MITF: (cell type enhanced, 560.2 nCPM)
- MMP26: (group enriched, 202.8 nCPM)
- MNMIP1 (manchette microtubule inner protein 1): (cell type enhanced, 39.0 nCPM)
- MOCOS: (cell type enhanced, 57.9 nCPM)
- MREG: (cell type enhanced, 182.9 nCPM)
- MRPS2: (cell type enhanced, 105.8 nCPM)
- MSX1: (group enriched, 372.5 nCPM)
- MSX2: (cell type enhanced, 55.0 nCPM)
- MT1F (metallothionein 1F): (cell type enhanced, 708.9 nCPM)
- MT1G: (cell type enhanced, 5018.4 nCPM)
- MT1H (metallothionein 1H): (cell type enhanced, 807.5 nCPM)
- MT1M: (cell type enhanced, 715.6 nCPM)
- MTUS1: (cell type enhanced, 743.8 nCPM)
- MUC16: (cell type enhanced, 474.1 nCPM)
- MYO10: (cell type enhanced, 638.1 nCPM)
- MYO1E (myosin IE): (cell type enhanced, 1107.5 nCPM)
- MYO5B: (cell type enhanced, 584.1 nCPM)
- MYO6: (cell type enhanced, 1170.1 nCPM)
- MYOCOS: (cell type enhanced, 14.6 nCPM)
- MYOF (myoferlin): (cell type enhanced, 1114.0 nCPM)
- NALF2: (cell type enhanced, 4.0 nCPM)
- NATD1: (cell type enhanced, 30.0 nCPM)
- NCEH1: (cell type enhanced, 366.5 nCPM)
- NCOA3: (cell type enhanced, 687.4 nCPM)
- NFKB1: (cell type enhanced, 1553.6 nCPM)
- NHS: (cell type enhanced, 697.0 nCPM)
- NPC1: (cell type enhanced, 507.9 nCPM)
- NR1D1: (cell type enhanced, 102.4 nCPM)
- NR1D2: (cell type enhanced, 383.9 nCPM)
- NT5DC3: (cell type enhanced, 122.0 nCPM)
- NT5DC4: (cell type enhanced, 4.6 nCPM)
- NT5E: (cell type enhanced, 116.3 nCPM)
- NUP88: (cell type enhanced, 266.8 nCPM)
- NUPR1: (cell type enhanced, 64.6 nCPM)
- NXNL2: (cell type enhanced, 23.6 nCPM)
- OPRK1: (cell type enhanced, 9.6 nCPM)
- OR5AU1: (cell type enhanced, 3.5 nCPM)
- OSBPL10: (cell type enhanced, 505.9 nCPM)
- PAEP (progestagen associated endometrial protein): (cell type enriched, 17493.3 nCPM)
- PAPSS1: (cell type enhanced, 943.6 nCPM)
- PARD6B: (cell type enhanced, 426.3 nCPM)
- PAWR: (cell type enhanced, 585.6 nCPM)
- PAX2: (cell type enhanced, 152.3 nCPM)
- PAX8: (cell type enhanced, 1013.6 nCPM)
- PDK4: (cell type enhanced, 915.7 nCPM)
- PDP1: (cell type enhanced, 93.3 nCPM)
- PHACTR4: (cell type enhanced, 733.8 nCPM)
- PHAF1: (cell type enhanced, 111.8 nCPM)
- PHEX: (cell type enhanced, 54.5 nCPM)
- PIGA: (cell type enhanced, 100.3 nCPM)
- PISD: (cell type enhanced, 548.5 nCPM)
- PLA2G2C: (cell type enhanced, 10.2 nCPM)
- PLA2G6: (cell type enhanced, 162.1 nCPM)
- PLAAT3 (phospholipase A and acyltransferase 3): (cell type enhanced, 360.4 nCPM)
- PLAUR: (cell type enhanced, 779.5 nCPM)
- PLEKHB2: (cell type enhanced, 331.0 nCPM)
- PLK2: (cell type enhanced, 159.4 nCPM)
- PMAIP1: (cell type enhanced, 391.5 nCPM)
- PNPLA8: (cell type enhanced, 530.5 nCPM)
- POC1B: (cell type enhanced, 237.2 nCPM)
- POC1B-GALNT4: (cell type enhanced, 1.7 nCPM)
- POU5F1: (cell type enhanced, 21.7 nCPM)
- POU5F1B: (cell type enhanced, 1.6 nCPM)
- PPFIBP2 (PPFIB scaffold protein 2): (cell type enhanced, 255.4 nCPM)
- PPM1H: (cell type enhanced, 442.9 nCPM)
- PPP1R15A: (cell type enhanced, 1034.2 nCPM)
- PRKAG2: (cell type enhanced, 480.1 nCPM)
- PRKCG: (cell type enhanced, 37.8 nCPM)
- PRKX: (cell type enhanced, 423.0 nCPM)
- PROSER2: (cell type enhanced, 92.5 nCPM)
- PSORS1C2: (cell type enhanced, 1.0 nCPM)
- PTPN14 (protein tyrosine phosphatase non-receptor type 14): (cell type enhanced, 434.4 nCPM)
- PTPRM: (cell type enhanced, 1120.2 nCPM)
- RAB11FIP1: (cell type enhanced, 1877.3 nCPM)
- RAB40B: (cell type enhanced, 141.9 nCPM)
- RAD54L: (group enriched, 189.9 nCPM)
- RAI2: (cell type enhanced, 79.4 nCPM)
- RALA (RAS like proto-oncogene A): (cell type enhanced, 461.5 nCPM)
- RASD1: (cell type enhanced, 455.5 nCPM)
- RASEF: (cell type enhanced, 539.5 nCPM)
- RASGRP3 (RAS guanyl releasing protein 3): (cell type enhanced, 191.7 nCPM)
- RASSF10: (cell type enhanced, 13.2 nCPM)
- RETREG1: (cell type enhanced, 525.6 nCPM)
- RGS6: (cell type enhanced, 401.9 nCPM)
- RHEX (regulator of hemoglobinization and erythroid cell expansion): (cell type enhanced, 1237.2 nCPM)
- RHPN2 (rhophilin Rho GTPase binding protein 2): (cell type enhanced, 444.7 nCPM)
- RIMKLB: (group enriched, 5303.4 nCPM)
- RIPK2: (cell type enhanced, 399.3 nCPM)
- RIPK4: (cell type enhanced, 277.4 nCPM)
- RNASET2: (cell type enhanced, 361.7 nCPM)
- RNF19A: (cell type enhanced, 1004.5 nCPM)
- RPS6KA5: (cell type enhanced, 1406.0 nCPM)
- RXFP1: (group enriched, 534.9 nCPM)
- S100A1: (cell type enhanced, 202.0 nCPM)
- SALL1: (cell type enhanced, 19.3 nCPM)
- SAT1: (cell type enhanced, 5635.5 nCPM)
- SCGB1D2: (cell type enhanced, 3156.9 nCPM)
- SCGB1D4 (secretoglobin family 1D member 4): (cell type enhanced, 847.1 nCPM)
- SCGB2A1: (cell type enhanced, 4106.3 nCPM)
- SEC14L1: (cell type enhanced, 529.1 nCPM)
- SEC24A: (cell type enhanced, 250.5 nCPM)
- SERINC5: (cell type enhanced, 940.8 nCPM)
- SESTD1: (cell type enhanced, 950.1 nCPM)
- SFI1: (cell type enhanced, 164.0 nCPM)
- SGK1: (cell type enhanced, 683.4 nCPM)
- SGMS2 (sphingomyelin synthase 2): (cell type enhanced, 1004.0 nCPM)
- SGPP2: (cell type enhanced, 766.4 nCPM)
- SH2D4B: (cell type enhanced, 9.2 nCPM)
- SHROOM3: (cell type enhanced, 3503.2 nCPM)
- SIK1: (cell type enhanced, 10.1 nCPM)
- SIX4: (cell type enhanced, 39.2 nCPM)
- SLC15A1: (group enriched, 248.0 nCPM)
- SLC16A6: (cell type enhanced, 100.5 nCPM)
- SLC18A2: (cell type enhanced, 307.0 nCPM)
- SLC1A1: (cell type enhanced, 408.5 nCPM)
- SLC20A1: (cell type enhanced, 368.9 nCPM)
- SLC20A2: (cell type enhanced, 703.5 nCPM)
- SLC22A13: (cell type enhanced, 6.3 nCPM)
- SLC25A29 (solute carrier family 25 member 29): (cell type enhanced, 145.8 nCPM)
- SLC25A48: (cell type enhanced, 40.1 nCPM)
- SLC26A2 (solute carrier family 26 member 2): (group enriched, 673.4 nCPM)
- SLC28A3 (solute carrier family 28 member 3): (cell type enhanced, 48.6 nCPM)
- SLC30A2: (cell type enhanced, 91.8 nCPM)
- SLC34A2 (solute carrier family 34 member 2): (cell type enhanced, 419.7 nCPM)
- SLC35D4: (cell type enhanced, 389.0 nCPM)
- SLC3A1: (cell type enhanced, 59.3 nCPM)
- SLC45A4: (cell type enhanced, 393.8 nCPM)
- SLC6A12: (cell type enhanced, 22.2 nCPM)
- SLC6A6: (cell type enhanced, 344.0 nCPM)
- SLC7A1: (cell type enhanced, 257.7 nCPM)
- SLC7A2: (cell type enhanced, 574.1 nCPM)
- SLC8A2: (cell type enhanced, 22.6 nCPM)
- SLCO4A1: (cell type enhanced, 87.3 nCPM)
- SMAD3: (cell type enhanced, 778.2 nCPM)
- SMAD7 (SMAD family member 7): (cell type enhanced, 64.5 nCPM)
- SMAD9: (cell type enhanced, 146.3 nCPM)
- SMIM31: (cell type enhanced, 48.3 nCPM)
- SMIM41: (cell type enhanced, 6.5 nCPM)
- SMS (spermine synthase): (cell type enhanced, 544.2 nCPM)
- SNIP1: (cell type enhanced, 106.0 nCPM)
- SNX9: (cell type enhanced, 2921.6 nCPM)
- SOD2 (superoxide dismutase 2): (cell type enhanced, 3029.5 nCPM)
- SOX17: (cell type enhanced, 470.9 nCPM)
- SPAG9: (cell type enhanced, 1576.5 nCPM)
- SPHK1: (cell type enhanced, 77.3 nCPM)
- SPRING1: (cell type enhanced, 132.4 nCPM)
- SPSB1: (cell type enhanced, 422.8 nCPM)
- SPTLC3: (cell type enhanced, 284.3 nCPM)
- ST14: (cell type enhanced, 340.4 nCPM)
- ST6GALNAC1: (cell type enhanced, 103.7 nCPM)
- STC1: (cell type enhanced, 447.1 nCPM)
- STIL: (cell type enhanced, 55.3 nCPM)
- STX18: (cell type enhanced, 452.9 nCPM)
- STX1A: (cell type enhanced, 27.2 nCPM)
- SYTL3: (cell type enhanced, 484.6 nCPM)
- TAF4B: (cell type enhanced, 266.8 nCPM)
- TAS1R1: (cell type enhanced, 12.8 nCPM)
- TBC1D8: (cell type enhanced, 585.1 nCPM)
- TCF19: (cell type enhanced, 2.1 nCPM)
- TCIM (transcriptional and immune response regulator): (cell type enhanced, 662.7 nCPM)
- TCN1: (cell type enhanced, 144.9 nCPM)
- TEAD1: (cell type enhanced, 1776.2 nCPM)
- TEC: (cell type enhanced, 157.2 nCPM)
- TES: (cell type enhanced, 387.2 nCPM)
- TFPI2: (cell type enhanced, 437.7 nCPM)
- TGFA: (cell type enhanced, 116.4 nCPM)
- TGIF1: (cell type enhanced, 342.0 nCPM)
- TICAM1: (cell type enhanced, 128.4 nCPM)
- TLCD1: (cell type enhanced, 43.2 nCPM)
- TLE1: (cell type enhanced, 1133.3 nCPM)
- TLR3: (cell type enhanced, 26.1 nCPM)
- TM4SF1: (cell type enhanced, 2222.0 nCPM)
- TMC5: (cell type enhanced, 348.2 nCPM)
- TMEM101: (group enriched, 434.3 nCPM)
- TMEM120B: (cell type enhanced, 267.1 nCPM)
- TMEM92: (cell type enhanced, 28.2 nCPM)
- TMPRSS9: (cell type enhanced, 30.9 nCPM)
- TNFAIP2: (cell type enhanced, 229.5 nCPM)
- TNFAIP3: (cell type enhanced, 1903.0 nCPM)
- TNFRSF10B: (cell type enhanced, 311.7 nCPM)
- TNFSF15: (cell type enhanced, 65.9 nCPM)
- TOM1: (cell type enhanced, 274.2 nCPM)
- TP53BP2: (cell type enhanced, 579.5 nCPM)
- TRIB1: (cell type enhanced, 280.9 nCPM)
- TRIM25: (cell type enhanced, 181.7 nCPM)
- TRPM6: (cell type enhanced, 107.8 nCPM)
- TTLL8: (cell type enhanced, 15.1 nCPM)
- TUBD1: (cell type enhanced, 96.4 nCPM)
- TUFT1: (cell type enhanced, 144.5 nCPM)
- TUT7: (cell type enhanced, 660.6 nCPM)
- UBE2D2: (cell type enhanced, 2919.2 nCPM)
- UBE2H: (cell type enhanced, 2954.7 nCPM)
- UGCG: (cell type enhanced, 789.8 nCPM)
- UGT2B7: (cell type enhanced, 1022.8 nCPM)
- UPK1B: (cell type enhanced, 87.7 nCPM)
- URGCP-MRPS24: (cell type enhanced, 2.2 nCPM)
- USP38: (cell type enhanced, 161.7 nCPM)
- USP43: (cell type enhanced, 264.4 nCPM)
- USP53: (cell type enhanced, 2703.1 nCPM)
- VCAN: (cell type enhanced, 530.7 nCPM)
- VPS37B: (cell type enhanced, 244.2 nCPM)
- WEE1: (cell type enhanced, 345.2 nCPM)
- WWC1: (cell type enhanced, 2359.1 nCPM)
- YOD1: (cell type enhanced, 171.1 nCPM)
- ZBTB2 (zinc finger and BTB domain containing 2): (cell type enhanced, 61.4 nCPM)
- ZBTB43: (cell type enhanced, 246.8 nCPM)
- ZC3HAV1: (cell type enhanced, 980.0 nCPM)
- ZNF114: (cell type enhanced, 9.7 nCPM)
- ZNF217: (cell type enhanced, 249.5 nCPM)
- ZNF320: (cell type enhanced, 68.0 nCPM)
- ZNF516: (cell type enhanced, 323.9 nCPM)
- ZNF816-ZNF321P: (cell type enhanced, 20.9 nCPM)
- ZNF888: (cell type enhanced, 50.4 nCPM)
- ZPLD1: (cell type enhanced, 29.3 nCPM)
